PDCL (Homo sapiens): relations recorded in curated interaction databases

PDCL interacts with ACTL6A (BioGRID) [PMID 26186194]; ACTR3B (IntAct/BioGRID) [PMID 28514442]; AKAP1 (BioGRID) [PMID 34079125]; ATN1 (IntAct) [PMID 32814053]; B4GALT2 (BioGRID) [PMID 33961781]; BAG6 (IntAct/BioGRID) [PMID 26496610]; BCAR1 (BioGRID) [PMID 33001583]; CANX (IntAct/BioGRID) [PMID 29568061]; CCDC6 (BioGRID) [PMID 35384245]; CCT2 (BioGRID) [PMID 33961781, 35271311]; CCT3 (IntAct/BioGRID) [PMID 28514442, 32296183, 33961781]; CCT4 (BioGRID) [PMID 35271311]; CCT5 (BIND/BioGRID/HPRD) [PMID 15889144, 33961781, 35271311]; CCT6A (BioGRID) [PMID 35271311]; CCT7 (IntAct/BioGRID) [PMID 28514442, 33961781, 35271311]; CCT8 (BioGRID) [PMID 35271311]; CDK15 (BioGRID) [PMID 26186194]; CEP128 (IntAct/BioGRID) [PMID 26638075]; CKAP4 (BioGRID) [PMID 34079125]; CYP2C9 (BioGRID) [PMID 34079125]; DERL1 (BioGRID) [PMID 34079125]; DNAJC1 (BioGRID) [PMID 33957083]; DNAJC25 (BioGRID) [PMID 33961781]; DYNC1I2 (BioGRID) [PMID 28718761]; EGLN3 (BioGRID) [PMID 26972000].
PDCL interacts with ELAVL1 (BioGRID) [PMID 19322201]; ELOVL5 (BioGRID) [PMID 34079125]; ENDOV (IntAct/BioGRID) [PMID 26186194, 28514442, 33961781]; EXD2 (BioGRID) [PMID 32877691]; FBXW4 (IntAct/BioGRID) [PMID 26186194, 28514442, 33961781]; FBXW5 (BioGRID) [PMID 33961781]; FIS1 (BioGRID) [PMID 32877691]; FKBP8 (IntAct/BioGRID) [PMID 25036637, 32877691, 35271311]; FZR1 (BioGRID) [PMID 33306668]; GBA3 (BioGRID) [PMID 33961781]; GJD3 (BioGRID) [PMID 34079125]; GNB1 (BIND/IntAct/BioGRID/HPRD) [PMID 15889144, 19376773, 25675501, 26496610, 33961781, 34342229 and 1 more]; GNB2 (IntAct/BioGRID) [PMID 19376773, 28514442, 33961781, 37689310]; GNB3 (BioGRID) [PMID 19376773]; GNB4 (BioGRID) [PMID 19376773]; GNB5 (IntAct/BioGRID) [PMID 19376773, 26186194, 28514442, 33961781]; GNG10 (BioGRID) [PMID 33961781]; GNG11 (IntAct/BioGRID) [PMID 28514442]; GNG12 (BioGRID) [PMID 33961781]; GNG2 (BioGRID) [PMID 33961781]; GNG3 (IntAct/BioGRID) [PMID 28514442, 33961781]; GNG4 (IntAct/BioGRID) [PMID 28514442, 33961781]; GNG5 (BioGRID) [PMID 33961781]; GNGT1 (BioGRID) [PMID 25675501, 33961781]; GRK2 (BioGRID/HPRD) [PMID 10884381].
PDCL interacts with GSK3A (BioGRID) [PMID 36779422]; GSK3B (BioGRID) [PMID 36779422]; HNRNPA1 (IntAct/BioGRID) [PMID 30021884]; HNRNPD (IntAct/BioGRID) [PMID 26496610]; HSD17B11 (BioGRID) [PMID 34079125]; HSF1 (BioGRID) [PMID 36339263]; IKBKG (IntAct/BioGRID) [PMID 20098747]; KLHDC8A (IntAct/BioGRID) [PMID 28514442, 33961781]; KLHL33 (BioGRID) [PMID 33961781]; KLK6 (IntAct) [PMID 32814053]; LNPK (BioGRID) [PMID 34079125]; LRRC10 (BioGRID) [PMID 33961781]; LRRC59 (BioGRID) [PMID 34079125]; LRRK2 (IntAct/BioGRID) [PMID 29513927]; MAP1LC3B (BioGRID) [PMID 31006538]; MAVS (BioGRID) [PMID 32877691]; MFHAS1 (IntAct/BioGRID) [PMID 29513927]; MMACHC (BioGRID) [PMID 33961781]; MRPL11 (IntAct/BioGRID) [PMID 32296183]; MTCH1 (BioGRID) [PMID 32877691]; MTCH2 (BioGRID) [PMID 32877691]; MTX2 (BioGRID) [PMID 32877691]; MYH7B (BioGRID) [PMID 33961781]; NF2 (IntAct/BioGRID) [PMID 28514442, 33961781]; NUP210P1 (BioGRID) [PMID 33961781].
PDCL interacts with NUP43 (BioGRID) [PMID 26912792]; NXNL2 (BioGRID) [PMID 33961781]; OCIAD1 (BioGRID) [PMID 32877691]; ODAPH (IntAct/BioGRID) [PMID 28514442, 33961781]; ODF1 (IntAct/BioGRID) [PMID 28514442, 33961781]; PCM1 (BioGRID) [PMID 35384245]; PDCL3 (BioGRID) [PMID 33961781, 35271311]; PEX7 (IntAct/BioGRID) [PMID 26186194, 28514442, 33961781]; PGAM4 (BioGRID) [PMID 33961781]; PHB2 (BioGRID) [PMID 34079125]; PLAC8L1 (BioGRID) [PMID 33961781]; PNPLA1 (BioGRID) [PMID 26186194]; POC1A (IntAct/BioGRID) [PMID 26186194, 26638075]; POLR3H (BioGRID) [PMID 35831314]; PPP2R2C (BioGRID) [PMID 26186194]; PRDX2 (BioGRID) [PMID 33961781]; PSMC5 (BIND/IntAct/BioGRID) [PMID 15604093, 21516116, 25416956, 28514442, 29892012, 31515488 and 2 more]; PTPN1 (BioGRID) [PMID 32877691]; PXMP2 (BioGRID) [PMID 34079125]; QARS1 (BioGRID) [PMID 33961781]; RAB11A (BioGRID) [PMID 34079125, 37232246]; RAB3B (BioGRID) [PMID 34079125]; RAP2C (IntAct/BioGRID) [PMID 28514442, 33961781]; RET (IntAct/BioGRID) [PMID 35384245]; RHOT2 (BioGRID) [PMID 32877691].
PDCL interacts with RMDN3 (BioGRID) [PMID 32877691]; RPAP2 (BioGRID) [PMID 35831314]; RPN1 (BioGRID) [PMID 34079125]; SAMM50 (BioGRID) [PMID 32877691]; SEC61B (BioGRID) [PMID 34079125]; SEC62 (BioGRID) [PMID 34079125]; SGTB (IntAct/BioGRID) [PMID 26496610]; SLC25A46 (BioGRID) [PMID 32877691]; SLC25A48 (BioGRID) [PMID 33961781]; SP110 (BioGRID) [PMID 31753913]; SSR1 (BioGRID) [PMID 34079125]; ST7 (BioGRID) [PMID 29395067]; STIM1 (BioGRID) [PMID 34079125]; SUV39H1 (IntAct/BioGRID) [PMID 28514442]; SYNCRIP (IntAct/BioGRID) [PMID 26496610]; SYVN1 (BioGRID) [PMID 31056421]; TCP1 (BIND/HPRD) [PMID 12060742]; TMEM216 (IntAct/BioGRID) [PMID 26638075]; TMPO (BioGRID) [PMID 34079125]; TMT1A (BioGRID) [PMID 34079125]; TRIM67 (BioGRID) [PMID 36215168]; TTLL3 (BioGRID) [PMID 26186194]; TUBG2 (IntAct/BioGRID) [PMID 28514442, 33961781]; TULP3 (BioGRID) [PMID 33187986]; WDR86 (IntAct/BioGRID) [PMID 28514442, 33961781].
PDCL interacts with WDTC1 (IntAct/BioGRID) [PMID 28514442, 33961781]; XPO1 (BioGRID) [PMID 26673895]; YWHAH (IntAct/BioGRID) [PMID 36931259].
PDCL is in a complex with DNAJC14 (CORUM) [PMID 17363375].